microRNA set: tendon cell differentiation (GO:0035990)
Species: Mus musculus
Database: miEAA, GO Annotations indirect mature

microRNAs (12):
- mmu-miR-466f-3p
- mmu-miR-329-3p
- mmu-miR-669f-3p
- mmu-miR-466i-3p
- mmu-miR-362-3p
- mmu-miR-1950
- mmu-miR-9-5p
- mmu-miR-106b-5p
- mmu-miR-124-3p
- mmu-miR-20a-5p
- mmu-miR-17-5p
- mmu-miR-467f
